Organism: Homo sapiens
Source: Enrichr library Rummagene kinases
Set type: gene sets mined from supplementary tables of open-access papers
Resource: https://rummagene.com/

Genes (22):
GPD1L TSEN54 SYNE4 PSMD12 GPATCH2L RAB40C NDUFB10 ROGDI ARG2 THOC6 CYB561 SOX13 TMEM266 NOL11 PPP1R3D CRIP2 TBC1D30 ZC3H14 TACO1 HCFC1R1 RAB26 PIK3C2B

Gene list: PMC5819162-12864 2018 4533 MOESM10 ESM.xlsx-Lumina HER2-Positive Genes ERBB2
Study: PMC5819162
